PMC5444738-oncotarget-08-30217-s003.xlsx-HALLMARK KRAS SIGNALING UP-PROBE
Homo sapiens, Enrichr library Rummagene signatures

Study: PMC5444738
Set type: gene sets mined from supplementary tables of open-access papers
Resource: https://rummagene.com/

Labelled up (75):
- ABCB1 (ATP binding cassette subfamily B member 1)
- ADAM17 (ADAM metallopeptidase domain 17)
- ADGRA2 (adhesion G protein-coupled receptor A2)
- AKAP12 (A-kinase anchoring protein 12)
- AKT2 (AKT serine/threonine kinase 2)
- ALDH1A3 (aldehyde dehydrogenase 1 family member A3)
- AMMECR1 (AMMECR nuclear protein 1)
- ANXA10 (annexin A10)
- BPGM (bisphosphoglycerate mutase)
- BTBD3 (BTB domain containing 3)
- BTC (betacellulin)
- CA2 (carbonic anhydrase 2)
- CBR4 (carbonyl reductase 4)
- CPE (carboxypeptidase E)
- DCBLD2 (discoidin, CUB and LCCL domain containing 2)
- DNMBP (dynamin binding protein)
- DUSP6 (dual specificity phosphatase 6)
- EMP1 (epithelial membrane protein 1)
- EPHB2 (EPH receptor B2)
- EREG (epiregulin)
- ERO1A (endoplasmic reticulum oxidoreductase 1 alpha)
- ETV1 (ETS variant transcription factor 1)
- ETV4 (ETS variant transcription factor 4)
- ETV5 (ETS variant transcription factor 5)
- EVI5 (ecotropic viral integration site 5)
- F2RL1 (F2R like trypsin receptor 1)
- FBXO4 (F-box protein 4)
- FCER1G (Fc epsilon receptor Ig)
- FGF9 (fibroblast growth factor 9)
- FUCA1 (alpha-L-fucosidase 1)
- GALNT3 (polypeptide N-acetylgalactosaminyltransferase 3)
- GFPT2 (glutamine--fructose-6-phosphate transaminase 2)
- GLRX (glutaredoxin)
- GPNMB (glycoprotein nmb)
- GPRC5B (G protein-coupled receptor class C group 5 member B)
- HBEGF (heparin binding EGF like growth factor)
- HDAC9 (histone deacetylase 9)
- ID2 (inhibitor of DNA binding 2)
- IGF2 (insulin like growth factor 2)
- JUP (junction plakoglobin)
- KCNN4 (potassium calcium-activated channel subfamily N member 4)
- KLF4 (KLF transcription factor 4)
- LIF (LIF interleukin 6 family cytokine)
- MALL (mal, T cell differentiation protein like)
- MAP4K1 (mitogen-activated protein kinase kinase kinase kinase 1)
- MAP7 (microtubule associated protein 7)
- MMD (monocyte to macrophage differentiation associated)
- MMP11 (matrix metallopeptidase 11)
- MMP9 (matrix metallopeptidase 9)
- NRP1 (neuropilin 1)
- PLAT (plasminogen activator, tissue type)
- PLAU (plasminogen activator, urokinase)
- PLAUR (plasminogen activator, urokinase receptor)
- PLEK2 (pleckstrin 2)
- PPP1R15A (protein phosphatase 1 regulatory subunit 15A)
- PTBP2 (polypyrimidine tract binding protein 2)
- RABGAP1L (RAB GTPase activating protein 1 like)
- RBM4 (RNA binding motif protein 4)
- RGS16 (regulator of G protein signaling 16)
- SCG5 (secretogranin V)
- SOX9 (SRY-box transcription factor 9)
- SPON1 (spondin 1)
- SPP1 (secreted phosphoprotein 1)
- SPRY2 (sprouty RTK signaling antagonist 2)
- ST6GAL1 (ST6 beta-galactoside alpha-2,6-sialyltransferase 1)
- TFPI (tissue factor pathway inhibitor)
- TMEM158 (transmembrane protein 158)
- TNFAIP3 (TNF alpha induced protein 3)
- TRIB1 (tribbles pseudokinase 1)
- TRIB2 (tribbles pseudokinase 2)
- TSPAN13 (tetraspanin 13)
- USP12 (ubiquitin specific peptidase 12)
- WDR33 (WD repeat domain 33)
- YRDC (yrdC N6-threonylcarbamoyltransferase domain containing)
- ZNF277 (zinc finger protein 277)
